Gene list: GINKGO
Species: Homo sapiens
Database: Harmonizome dataset DGIdb Drug Targets 2026
Link: https://dgidb.org/results?searchType=drug&searchTerms=GINKGO
Set type: drug
Association: protein-drug associations by data aggregation and curation
Measurement: association by data aggregation

Genes (7):
THBD, CYP3A43, CYP7B1, APOE, NOS1, ABCB1, CYP2D6
